Organism: Mus musculus
Source: miEAA, miRBase Cluster precursor

microRNAs (2):
mmu-mir-344i mmu-mir-344f

microRNA set: chr7 62046181 62085310
